Relations of Homo sapiens MRPL49 in curated interaction databases, through Pathway Commons

MRPL49 interacts with ACAD9 (BioGRID) [PMID 32877691]; ALYREF (IntAct/BioGRID) [PMID 30833792]; APP (BioGRID) [PMID 21244100, 21832049]; ATAD3A (IntAct) [PMID 22453275]; ATN1 (IntAct) [PMID 32814053]; AUH (BioGRID) [PMID 32877691]; AURKAIP1 (IntAct) [PMID 32737313]; AURKB (IntAct/BioGRID) [PMID 32707033]; BDNF (IntAct) [PMID 32814053]; BTRC (BioGRID) [PMID 25900982]; C1QBP (BioGRID) [PMID 32877691]; CAND1 (IntAct/BioGRID) [PMID 21145461]; CAVIN3 (BioGRID) [PMID 22939629]; CDC42 (BioGRID) [PMID 31478661]; CDH2 (BioGRID) [PMID 22939629]; CEP57 (BioGRID) [PMID 23443559]; CHCHD1 (IntAct/BioGRID) [PMID 32737313, 32877691]; COPS5 (IntAct/BioGRID) [PMID 21145461]; COX15 (IntAct/BioGRID) [PMID 29128334]; CS (BioGRID) [PMID 32877691]; CUL1 (IntAct/BioGRID) [PMID 21145461]; CUL3 (IntAct/BioGRID) [PMID 21145461]; CYLD (BioGRID) [PMID 27591049]; DAP3 (IntAct) [PMID 32737313]; DDX28 (BioGRID) [PMID 32877691].
MRPL49 interacts with DLST (IntAct/BioGRID) [PMID 22939629, 29128334]; DNAJA3 (BioGRID) [PMID 33957083]; DNAJC15 (BioGRID) [PMID 33957083]; DNAJC19 (BioGRID) [PMID 33957083]; DUSP1 (IntAct/BioGRID) [PMID 31980649]; EFTUD2 (BioGRID) [PMID 28515276]; ESR1 (IntAct/BioGRID) [PMID 31527615]; EXD2 (BioGRID) [PMID 32877691]; FASTKD2 (BioGRID) [PMID 32877691]; FASTKD3 (BioGRID) [PMID 32877691]; FASTKD5 (BioGRID) [PMID 32877691]; FBXW11 (BioGRID) [PMID 25900982]; FGF11 (BioGRID) [PMID 28027390]; GABARAPL2 (IntAct) [PMID 37219487]; GADD45GIP1 (IntAct/BioGRID) [PMID 25278503, 28892042, 32737313, 33961781]; GATD3 (BioGRID) [PMID 32877691]; GFM1 (IntAct/BioGRID) [PMID 32737313, 32877691]; GFM2 (BioGRID) [PMID 32877691]; GRSF1 (BioGRID) [PMID 32877691]; H1-7 (BioGRID) [PMID 33961781]; HINT2 (BioGRID) [PMID 32877691]; HNF4A (BIND) [PMID 14988562]; HNRNPA1L2 (BioGRID) [PMID 33961781]; HNRNPU (BioGRID) [PMID 33961781]; HRAS (BioGRID) [PMID 33961781].
MRPL49 interacts with HSCB (BioGRID) [PMID 33957083]; HTRA4 (IntAct/BioGRID) [PMID 31470122]; JPH3 (IntAct) [PMID 32814053]; KLF12 (IntAct/BioGRID) [PMID 35140242]; LARP7 (BioGRID) [PMID 26725010, 29845934]; LIN28A (IntAct) [PMID 34816099]; LRPPRC (BioGRID) [PMID 32877691]; MALSU1 (IntAct) [PMID 28892042]; MAP2K7 (IntAct/BioGRID) [PMID 32707033]; MARCKS (BioGRID) [PMID 30942445]; MAST1 (IntAct/BioGRID) [PMID 32707033]; MCM2 (BioGRID) [PMID 25963833]; MCU (BioGRID) [PMID 32877691]; MCUB (BioGRID) [PMID 32877691]; MDH2 (BioGRID) [PMID 32877691]; MEPCE (BioGRID) [PMID 29845934]; METTL15 (BioGRID) [PMID 32877691]; METTL17 (BioGRID) [PMID 32877691]; METTL18 (BioGRID) [PMID 23349634]; MGST3 (IntAct/BioGRID) [PMID 22939629, 29568061]; MIEF1 (IntAct) [PMID 28892042]; MIS12 (IntAct/BioGRID) [PMID 24981860]; MOV10 (BioGRID) [PMID 22658674]; MRM1 (BioGRID) [PMID 29568061]; MRPL1 (IntAct/BioGRID) [PMID 26496610].
MRPL49 interacts with MRPL10 (IntAct/BioGRID) [PMID 25278503, 28514442, 28892042, 32737313, 33961781]; MRPL11 (IntAct/BioGRID) [PMID 25278503, 28892042, 32737313, 32877691]; MRPL12 (IntAct/BioGRID) [PMID 28514442, 32737313, 33961781]; MRPL13 (IntAct/BioGRID) [PMID 24981860, 25278503, 28892042, 32737313, 33961781]; MRPL14 (IntAct) [PMID 25278503, 28892042, 32737313]; MRPL15 (IntAct/BioGRID) [PMID 24981860, 25278503, 28892042, 32737313]; MRPL16 (IntAct) [PMID 25278503, 28892042, 32737313]; MRPL17 (IntAct/BioGRID) [PMID 24981860, 25278503, 28892042, 32737313]; MRPL18 (IntAct/BioGRID) [PMID 24981860, 25278503, 28892042, 33961781]; MRPL19 (IntAct/BioGRID) [PMID 24981860, 25278503, 28892042, 32737313]; MRPL2 (IntAct/BioGRID) [PMID 25278503, 28892042, 32737313, 33961781]; MRPL20 (IntAct) [PMID 25278503, 28892042, 32737313]; MRPL21 (IntAct/BioGRID) [PMID 24981860, 25278503, 28892042, 32737313]; MRPL22 (IntAct) [PMID 25278503, 28892042]; MRPL23 (IntAct/BioGRID) [PMID 25278503, 28892042, 32737313, 33961781]; MRPL24 (IntAct) [PMID 25278503, 28892042, 32737313]; MRPL27 (IntAct/BioGRID) [PMID 24981860, 25278503, 28892042, 32737313, 33961781]; MRPL28 (IntAct/BioGRID) [PMID 25278503, 26186194, 28892042, 32737313, 33961781]; MRPL3 (IntAct) [PMID 25278503, 28892042, 32737313]; MRPL30 (IntAct/BioGRID) [PMID 24981860, 25278503, 28892042, 32737313, 33961781]; MRPL32 (IntAct) [PMID 25278503, 28892042, 32737313]; MRPL33 (IntAct) [PMID 25278503, 28892042, 32737313]; MRPL34 (IntAct) [PMID 25278503, 28892042, 32737313]; MRPL35 (IntAct/BioGRID) [PMID 25278503, 28514442, 28892042, 32737313]; MRPL36 (IntAct) [PMID 25278503, 28892042, 32737313].
MRPL49 interacts with MRPL37 (IntAct/BioGRID) [PMID 25278503, 26186194, 28514442, 28892042, 32737313, 33961781]; MRPL38 (IntAct/BioGRID) [PMID 22939629, 24981860, 25278503, 28892042, 32737313]; MRPL39 (IntAct/BioGRID) [PMID 22939629, 24981860, 25278503, 26186194, 28514442, 28892042 and 2 more]; MRPL4 (IntAct/BioGRID) [PMID 24981860, 25278503, 26186194, 28514442, 28892042, 32737313 and 1 more]; MRPL40 (IntAct) [PMID 25278503, 28892042, 32737313]; MRPL41 (IntAct/BioGRID) [PMID 25278503, 28514442, 28892042, 32737313, 33961781]; MRPL42 (IntAct/BioGRID) [PMID 25278503, 28514442, 28892042, 32737313, 33961781]; MRPL43 (IntAct) [PMID 25278503, 28892042, 32737313]; MRPL44 (IntAct/BioGRID) [PMID 24981860, 25278503, 28892042, 32737313]; MRPL45 (IntAct/BioGRID) [PMID 24981860, 25278503, 28892042, 32737313]; MRPL46 (IntAct/BioGRID) [PMID 25278503, 28892042, 32737313, 33961781]; MRPL47 (IntAct/BioGRID) [PMID 25278503, 26186194, 28514442, 28892042, 32737313, 33961781]; MRPL48 (IntAct) [PMID 25278503, 28892042, 32737313]; MRPL50 (IntAct/BioGRID) [PMID 24981860, 25278503, 26496610, 28514442, 28892042, 32737313 and 1 more]; MRPL51 (IntAct/BioGRID) [PMID 25278503, 28892042, 32737313, 33961781]; MRPL52 (IntAct/BioGRID) [PMID 22939629, 25278503, 28892042, 33961781]; MRPL53 (IntAct/BioGRID) [PMID 25278503, 28892042, 32737313, 33961781]; MRPL54 (IntAct) [PMID 28892042, 32737313]; MRPL55 (IntAct) [PMID 28892042, 32737313]; MRPL57 (IntAct) [PMID 25278503, 28892042, 32737313]; MRPL58 (IntAct/BioGRID) [PMID 20186120, 25278503, 28892042, 32737313, 32877691]; MRPL9 (IntAct/BioGRID) [PMID 24981860, 25278503, 26496610, 28892042, 32737313]; MRPS10 (IntAct) [PMID 32737313]; MRPS11 (IntAct) [PMID 32737313]; MRPS12 (IntAct/BioGRID) [PMID 32737313, 32877691].
MRPL49 interacts with MRPS14 (IntAct) [PMID 32737313]; MRPS15 (IntAct) [PMID 32737313]; MRPS16 (IntAct) [PMID 32737313]; MRPS17 (IntAct) [PMID 32737313]; MRPS18A (IntAct/BioGRID) [PMID 24981860, 25278503, 28892042, 32737313]; MRPS18B (IntAct) [PMID 32737313]; MRPS18C (IntAct) [PMID 32737313]; MRPS2 (IntAct) [PMID 32737313]; MRPS21 (IntAct) [PMID 32737313]; MRPS22 (IntAct) [PMID 32737313]; MRPS23 (IntAct) [PMID 32737313]; MRPS24 (IntAct) [PMID 32737313]; MRPS25 (IntAct) [PMID 32737313]; MRPS26 (IntAct/BioGRID) [PMID 32737313, 32877691]; MRPS27 (IntAct) [PMID 32737313]; MRPS28 (IntAct) [PMID 32737313]; MRPS30 (IntAct/BioGRID) [PMID 25278503, 26186194, 28514442, 28892042, 32737313, 33961781]; MRPS31 (IntAct) [PMID 32737313]; MRPS33 (IntAct) [PMID 32737313]; MRPS34 (IntAct) [PMID 32737313]; MRPS35 (IntAct) [PMID 32737313]; MRPS5 (IntAct) [PMID 32737313]; MRPS6 (IntAct) [PMID 32737313]; MRPS7 (IntAct) [PMID 32737313]; MRPS9 (IntAct) [PMID 32737313].
MRPL49 interacts with MRRF (BioGRID) [PMID 32877691]; MTERF3 (BioGRID) [PMID 32877691]; MTFMT (BioGRID) [PMID 32877691]; MTG1 (BioGRID) [PMID 32877691]; MTG2 (BioGRID) [PMID 32877691]; MTHFD1 (BioGRID) [PMID 22939629]; MTIF2 (BioGRID) [PMID 32877691]; MTIF3 (BioGRID) [PMID 32877691]; MTNAP1 (BioGRID) [PMID 32877691]; MTRES1 (BioGRID) [PMID 32877691]; MTRF1 (BioGRID) [PMID 32877691]; MTRF1L (BioGRID) [PMID 32877691]; MTRFR (BioGRID) [PMID 32877691]; MYC (BioGRID) [PMID 29467282, 35013218]; MYCN (BioGRID) [PMID 35013218]; NANOG (BioGRID) [PMID 26687479]; NDUFAB1 (IntAct) [PMID 28892042]; NENF (BioGRID) [PMID 22939629]; NGRN (BioGRID) [PMID 32877691]; NHP2 (BioGRID) [PMID 24981860]; NPM1 (BioGRID) [PMID 23402259]; NR2C2 (BioGRID) [PMID 30463901]; NUDCD2 (BioGRID) [PMID 32665550]; NXF1 (BioGRID) [PMID 22658674]; OXA1L (BioGRID) [PMID 20601428].
MRPL49 interacts with PDK1 (IntAct/BioGRID) [PMID 29568061]; PECAM1 (IntAct) [PMID 32814053]; PHB1 (BioGRID) [PMID 27025967]; PLEKHA4 (BioGRID) [PMID 31091453]; PMPCA (BioGRID) [PMID 32877691]; PMPCB (BioGRID) [PMID 32877691]; PPT2 (BioGRID) [PMID 22939629]; PRKCZ (BioGRID) [PMID 29491746]; PTCD3 (IntAct) [PMID 32737313]; PTPN12 (IntAct/BioGRID) [PMID 31980649]; RARA (BioGRID) [PMID 23402259]; RBMS2 (BioGRID) [PMID 33961781]; RECQL4 (BioGRID) [PMID 29229926]; RHOG (BioGRID) [PMID 31871319]; RPL17 (BioGRID) [PMID 33961781]; RPL19 (BioGRID) [PMID 33961781]; RPL26 (BioGRID) [PMID 33961781]; RPL27A (BioGRID) [PMID 33961781]; RPL37 (BioGRID) [PMID 33961781]; RPL6 (BioGRID) [PMID 33961781]; RPS8 (IntAct/BioGRID) [PMID 26186194, 28514442, 33961781]; RPS9 (BioGRID) [PMID 33961781]; RPUSD3 (BioGRID) [PMID 32877691]; RPUSD4 (BioGRID) [PMID 32877691]; SCFD1 (BioGRID) [PMID 22939629].
MRPL49 interacts with SGK3 (IntAct/BioGRID) [PMID 32707033]; SHTN1 (BioGRID) [PMID 33961781]; SLIRP (BioGRID) [PMID 32877691]; SNIP1 (BioGRID) [PMID 30404004]; SNRNP70 (BioGRID) [PMID 29802200]; SOX2 (BioGRID) [PMID 34732716]; SRSF3 (BioGRID) [PMID 33961781]; SSBP1 (IntAct/BioGRID) [PMID 22453275, 32877691]; STK16 (IntAct/BioGRID) [PMID 32707033]; STK24 (IntAct/BioGRID) [PMID 32707033]; SURF1 (BioGRID) [PMID 32877691]; TACO1 (BioGRID) [PMID 32877691]; TBRG4 (BioGRID) [PMID 32877691]; TCF3 (BioGRID) [PMID 22354994]; TFAM (IntAct) [PMID 22453275]; THEM4 (BioGRID) [PMID 33961781]; TIMM10 (BioGRID) [PMID 22939629]; TMEM177 (BioGRID) [PMID 22939629]; TMEM70 (BioGRID) [PMID 32877691]; TOLLIP (BioGRID) [PMID 33545068]; TRA2B (BioGRID) [PMID 24981860]; TRIM67 (BioGRID) [PMID 36215168]; TRUB2 (BioGRID) [PMID 32877691]; TSFM (BioGRID) [PMID 32877691]; TUFM (BioGRID) [PMID 32877691].
MRPL49 interacts with VWA8 (BioGRID) [PMID 32877691]; YBX1 (IntAct/BioGRID) [PMID 22118625, 33961781]; YBX2 (BioGRID) [PMID 33961781]; ZFYVE1 (BioGRID) [PMID 33499712]; ZRANB1 (BioGRID) [PMID 35944360].
MRPL49 is in a complex with DAP3 (CORUM) [PMID 14681386]; GADD45GIP1 (IntAct) [PMID 14681455, 25838379, 26789594, 27023846]; KGD4 (CORUM) [PMID 14681386]; LACTB (CORUM) [PMID 14681386]; MRPL1 (IntAct/CORUM) [PMID 14681386, 14681455, 25838379, 26789594, 27023846]; MRPL10 (IntAct/CORUM) [PMID 14681386, 14681455, 25838379, 26789594, 27023846]; MRPL11 (IntAct/CORUM) [PMID 14681386, 14681455, 25838379, 26789594, 27023846]; MRPL12 (IntAct/CORUM) [PMID 14681386, 14681455, 25838379, 26789594, 27023846]; MRPL13 (IntAct/CORUM) [PMID 14681386, 14681455, 25838379, 26789594, 27023846]; MRPL14 (IntAct/CORUM) [PMID 14681386, 14681455, 25838379, 26789594, 27023846]; MRPL15 (IntAct/CORUM) [PMID 14681386, 14681455, 25838379, 26789594, 27023846]; MRPL16 (IntAct/CORUM) [PMID 14681386, 14681455, 25838379, 26789594, 27023846]; MRPL17 (IntAct/CORUM) [PMID 14681386, 14681455, 25838379, 26789594, 27023846]; MRPL18 (IntAct/CORUM) [PMID 14681386, 14681455, 25838379, 26789594, 27023846]; MRPL19 (IntAct/CORUM) [PMID 14681386, 14681455, 25838379, 26789594, 27023846]; MRPL2 (IntAct/CORUM) [PMID 14681386, 14681455, 25838379, 26789594, 27023846]; MRPL20 (IntAct/CORUM) [PMID 14681386, 14681455, 25838379, 26789594, 27023846]; MRPL21 (IntAct/CORUM) [PMID 14681386, 14681455, 25838379, 26789594, 27023846]; MRPL22 (IntAct/CORUM) [PMID 14681386, 14681455, 25838379, 26789594, 27023846]; MRPL23 (IntAct/CORUM) [PMID 14681386, 14681455, 25838379, 26789594, 27023846]; MRPL24 (IntAct/CORUM) [PMID 14681386, 14681455, 25838379, 26789594, 27023846]; MRPL27 (IntAct/CORUM) [PMID 14681386, 14681455, 25838379, 26789594, 27023846]; MRPL28 (IntAct/CORUM) [PMID 14681386, 14681455, 25838379, 26789594, 27023846]; MRPL3 (IntAct/CORUM) [PMID 14681386, 14681455, 25838379, 26789594, 27023846]; MRPL30 (IntAct/CORUM) [PMID 14681386, 14681455, 25838379, 26789594, 27023846].
MRPL49 is in a complex with MRPL32 (IntAct/CORUM) [PMID 14681386, 14681455, 25838379, 26789594, 27023846]; MRPL33 (IntAct/CORUM) [PMID 14681386, 14681455, 25838379, 26789594, 27023846]; MRPL34 (IntAct/CORUM) [PMID 14681386, 14681455, 25838379, 26789594, 27023846]; MRPL35 (IntAct/CORUM) [PMID 14681386, 14681455, 25838379, 26789594, 27023846]; MRPL36 (IntAct/CORUM) [PMID 14681386, 14681455, 25838379, 26789594, 27023846]; MRPL37 (IntAct/CORUM) [PMID 14681386, 14681455, 25838379, 26789594, 27023846]; MRPL38 (IntAct/CORUM) [PMID 14681386, 14681455, 25838379, 26789594, 27023846]; MRPL39 (IntAct/CORUM) [PMID 14681386, 14681455, 25838379, 26789594, 27023846]; MRPL4 (IntAct/CORUM) [PMID 14681386, 14681455, 25838379, 26789594, 27023846]; MRPL40 (IntAct/CORUM) [PMID 14681386, 14681455, 25838379, 26789594, 27023846]; MRPL41 (IntAct/CORUM) [PMID 14681386, 14681455, 25838379, 26789594, 27023846]; MRPL42 (IntAct/CORUM) [PMID 14681386, 14681455, 25838379, 26789594, 27023846]; MRPL43 (IntAct/CORUM) [PMID 14681386, 14681455, 25838379, 26789594, 27023846]; MRPL44 (IntAct/CORUM) [PMID 14681386, 14681455, 25838379, 26789594, 27023846]; MRPL45 (IntAct/CORUM) [PMID 14681386, 14681455, 25838379, 26789594, 27023846]; MRPL46 (IntAct/CORUM) [PMID 14681386, 14681455, 25838379, 26789594, 27023846]; MRPL47 (IntAct/CORUM) [PMID 14681386, 14681455, 25838379, 26789594, 27023846]; MRPL48 (IntAct/CORUM) [PMID 14681386, 14681455, 25838379, 26789594, 27023846]; MRPL50 (IntAct/CORUM) [PMID 14681386, 14681455, 25838379, 26789594, 27023846]; MRPL51 (IntAct/CORUM) [PMID 14681386, 14681455, 25838379, 26789594, 27023846]; MRPL52 (IntAct/CORUM) [PMID 14681386, 14681455, 25838379, 26789594, 27023846]; MRPL53 (IntAct/CORUM) [PMID 14681386, 14681455, 25838379, 26789594, 27023846]; MRPL54 (IntAct/CORUM) [PMID 14681386, 14681455, 25838379, 26789594, 27023846]; MRPL55 (IntAct/CORUM) [PMID 14681386, 14681455, 25838379, 26789594, 27023846]; MRPL57 (IntAct) [PMID 14681455, 25838379, 26789594, 27023846].
MRPL49 is in a complex with MRPL58 (IntAct) [PMID 14681455, 25838379, 26789594, 27023846]; MRPL9 (IntAct/CORUM) [PMID 14681386, 14681455, 25838379, 26789594, 27023846]; MRPS10 (CORUM) [PMID 14681386]; MRPS11 (CORUM) [PMID 14681386]; MRPS12 (CORUM) [PMID 14681386]; MRPS14 (CORUM) [PMID 14681386]; MRPS15 (CORUM) [PMID 14681386]; MRPS16 (CORUM) [PMID 14681386]; MRPS17 (CORUM) [PMID 14681386]; MRPS18A (IntAct/CORUM) [PMID 14681386, 14681455, 25838379, 26789594, 27023846]; MRPS18B (CORUM) [PMID 14681386]; MRPS18C (CORUM) [PMID 14681386]; MRPS2 (CORUM) [PMID 14681386]; MRPS21 (CORUM) [PMID 14681386]; MRPS22 (CORUM) [PMID 14681386]; MRPS23 (CORUM) [PMID 14681386]; MRPS24 (CORUM) [PMID 14681386]; MRPS25 (CORUM) [PMID 14681386]; MRPS26 (CORUM) [PMID 14681386]; MRPS27 (CORUM) [PMID 14681386]; MRPS28 (CORUM) [PMID 14681386]; MRPS30 (IntAct/CORUM) [PMID 14681386, 14681455, 25838379, 26789594, 27023846]; MRPS31 (CORUM) [PMID 14681386]; MRPS33 (CORUM) [PMID 14681386]; MRPS34 (CORUM) [PMID 14681386].
MRPL49 is in a complex with MRPS35 (CORUM) [PMID 14681386]; MRPS5 (CORUM) [PMID 14681386]; MRPS6 (CORUM) [PMID 14681386]; MRPS7 (CORUM) [PMID 14681386]; MRPS9 (CORUM) [PMID 14681386].